Organism: Homo sapiens
Source: Enrichr library ARCHS4 TFs Coexp
Set type: genes whose expression correlates most with the named gene across public RNA-seq samples
Resource: http://amp.pharm.mssm.edu/archs4

Genes (299):
SRGAP1, RDH16, RP11-9J18.1, ZNF556, RP11-526A4.1, CEP43, RP11-124L9.2, TPH2, MMS22L, LCOR, GOLGA2P5, XPNPEP3, ZNF333, MYCBPAP, METTL2B, ZNF506, KCNE4, ZDHHC15, HTRA4, HLA-L, TTC7B, ANKLE1, TCEANC2, CYSLTR1, POLR2J3,
HNRNPA1P54, AC008072.1, DMAC2L, SZT2, LCLAT1, C2CD3, ARID1B, SULT1B1, BTBD18, EFCAB12, NEDD4, FBXO15, RP11-1023L17.1, ASPA, KIR3DX1, EFCAB3, ACOT11, ABCA9, VPS13B, ZNF891, WTIP, RP11-536C10.3, GSTO2, STK3, TEX9,
EFHC1, MIPOL1, PCDHA4, SHC4, FCRL5, ZSCAN30, CFAP97D1, ZNF470, AKR1B15, LRIG2, POTEC, CCDC144A, GNRHR2, AP002962.1, SMAD2, ASB4, CA5A, TCAF2, TBC1D8B, SLFN12L, ZNF814, APOL4, DYNAP, MORC4, TEX35,
HELB, FSIP2, LRRC74B, EPPIN, TTC34, AC024560.3, TRIM73, SLC35E3, PATE4, RP5-1000K24.2, STARD9, ZNF37BP, ASB3, ATP10B, RP1-76C18.1, KLRD1, NPAP1, CDKL5, CCDC122, REXO1L1P, KCNJ5, IGFL4, UACA, OLA1P3, ZNF37A,
ZNF774, CHRM5, RP11-777B9.1, VWA5B1, RP11-455G16.1, ANKRD20A19P, RP11-307A17.2, INO80C, BLOC1S6, FAM228B, USP8, PGBD4, HYKK, ZBTB8B, TOGARAM2, CFL1P1, SFT2D2, FGF13, RP11-453N18.1, RP11-153M7.3, MDM4, C3orf70, PEAK1, ZNF587, KYNU,
KMT2A, RP11-386I23.1, CCDC169, ATXN3, N4BP2L2, INTS6, EPB41L4A, SRD5A1, SLC14A2, AC156455.2, FTO, RASEF, SLC22A25, REV3L, GYG2P1, AKAP9, TCTN1, CFLAR, PUS7L, CSTPP1, GTF2IRD2, CAPS2, UNC80, ZNF26, ZNF154,
KCNV1, SUCLG2P4, OPHN1, ROCK1P1, GRAMD4P3, ZNF670-ZNF695, ZBTB25, ADAMTSL3, GATAD1, MBD5, OPRM1, RP11-10O17.1, PEX26, FRK, ZNF780A, TMEM212, MYLK3, ZNF667, ZC3H11D, PRDM5, MAB21L3, ZIK1P1, HTN1, CFAP54, RPAP2,
WDPCP, SSTR2, GADL1, KLF8, CYB5R5, ODF2L, ZNF562, ZNF480, ZNF382, ZNF471, TMEM192, ZNF264, ARL17A, ZNF793, MAPKAPK5, RP5-1063M23.3, CYB5R4, XRCC2, NPFFR1, NXNL2, MCF2L2, RP11-484L7.2, KCNB1, HCAR1, AL023806.1,
TFPI, FAM47E, NIFKP8, HLA-DQA1, NOPCHAP1, ZNF445, C2orf81, ZNF280D, CCDC30, HSD17B2, STK33, ZNF224, SHISA9, EFCAB5, C12orf76, FBXL2, TIGD1, CCDC125, CFAP92, LDHAL6CP, FNTA, FAM241A, CLN5, TAF8, MGAT4C,
AGO3, GK5, SLC7A14, ARHGAP28, KIF6, RP11-574M7.1, WHAMMP3, PKD1L2, SLC4A1AP, SCART1, ZNF233, ERVW-1, AL365202.1, ZNF519, TMC2, CHRNA7, ANKRD36BP2, RP11-646I6.3, DNM1P51, GPR137C, RGPD5, MRE11, CNKSR3, DPY19L2P2, LINC02898,
CTD-2554C21.2, RPS6KA5, TRAPPC3L, RPS4XP5, GABPB2, INTU, RP11-74M13.4, ORC4, HTN3, FER, ATP9B, EFCAB6, KIAA1328, GLIPR1L2, CRYBB2P1, C12orf60, POU5F2, SPTLC3, OR11A1, DDHD1, SPATA6L, DNAJC10, TMEM78, ALPK1, ALG11,
PARP15, GALR1, MPV17L, ZNF527, RBM5, TMEM182, ZNF674, KPNA5, C2orf92, B4GALNT2, FAM221A, LHFPL5, TMEM116, ASTN2, RP11-749H20.3, MYORG, AP4S1, CYP46A1, FOXL2NB, MTRFR, C4orf36, ADAM32, DELEC1, MOSPD2

Gene list: ZNF621 human tf ARCHS4 coexpression
